Gene set: Human enterovirus C102 vp1
Species: Homo sapiens
Database: Enrichr library Virus-Host PPI P-HIPSTer 2020
Set type: human proteins that interact, or are predicted to interact, with a virus or viral protein
Resource: http://phipster.org/

Genes (40):
- LILRB1 (leukocyte immunoglobulin like receptor B1)
- VARS1 (valyl-tRNA synthetase 1)
- FMNL1 (formin like 1)
- ARHGEF4 (Rho guanine nucleotide exchange factor 4)
- NPM1 (nucleophosmin 1)
- CD8A (CD8 subunit alpha)
- SRPK2 (SRSF protein kinase 2)
- DIAPH1 (diaphanous related formin 1)
- B2M (beta-2-microglobulin)
- ELAVL1 (ELAV like RNA binding protein 1)
- ATP1B1 (ATPase Na+/K+ transporting subunit beta 1)
- YWHAG (tyrosine 3-monooxygenase/tryptophan 5-monooxygenase activation protein gamma)
- AP2A1 (adaptor related protein complex 2 subunit alpha 1)
- EZR (ezrin)
- YWHAE (tyrosine 3-monooxygenase/tryptophan 5-monooxygenase activation protein epsilon)
- BRCA1 (BRCA1 DNA repair associated)
- SRC (SRC proto-oncogene, non-receptor tyrosine kinase)
- YWHAB (tyrosine 3-monooxygenase/tryptophan 5-monooxygenase activation protein beta)
- VCAM1 (vascular cell adhesion molecule 1)
- FN1 (fibronectin 1)
- ICAM1 (intercellular adhesion molecule 1)
- BAG3 (BAG cochaperone 3)
- YWHAZ (tyrosine 3-monooxygenase/tryptophan 5-monooxygenase activation protein zeta)
- UBC (ubiquitin C)
- KIR3DS1 (killer cell immunoglobulin like receptor, three Ig domains and short cytoplasmic tail 1)
- SFN (stratifin)
- STAT3 (signal transducer and activator of transcription 3)
- ITGA4 (integrin subunit alpha 4)
- PFAS (phosphoribosylformylglycinamidine synthase)
- STAT1 (signal transducer and activator of transcription 1)
- FASLG (Fas ligand)
- EP300 (EP300 lysine acetyltransferase)
- YWHAH (tyrosine 3-monooxygenase/tryptophan 5-monooxygenase activation protein eta)
- YWHAQ (tyrosine 3-monooxygenase/tryptophan 5-monooxygenase activation protein theta)
- CSNK2A1 (casein kinase 2 alpha 1)
- GRB2 (growth factor receptor bound protein 2)
- ARRB2 (arrestin beta 2)
- CD4 (CD4 molecule)
- ATM (ATM serine/threonine kinase)
- LILRB2 (leukocyte immunoglobulin like receptor B2)
